Organism: Mus musculus
Source: miEAA, NPInter mature

microRNAs (1):
- mmu-miR-17-5p

microRNA set: NONMMUG032714
